Therapeutic Target Database, clinical trial target

Drugs by highest clinical status
Phase 1: ALN-APP

Function: Interaction between APP molecules on neighboring cells promotes synaptogenesis. Involved in cell mobility and transcription regulation through protein-protein interactions. Can promote transcription activation through binding to APBB1-KAT5 and inhibits Notch signaling through interaction with Numb. Couples to apoptosis-inducing pathways such as those mediated by G(O) and JIP. Inhibits G(o) alpha ATPase activity. Acts as a kinesin I membrane receptor, mediating the axonal transport of beta-secretase and presenilin 1. Involved in copper homeostasis/oxidative stress through copper ion reduction. In vitro, copper-metallated APP induces neuronal death directly or is potentiated through Cu(2+)-mediated low-density lipoprotein oxidation. Can regulate neurite outgrowth through binding to components of the extracellular matrix such as heparin and collagen I and IV. The splice isoforms that contain the BPTI domain possess protease inhibitor activity. Induces a AGER-dependent pathway that involves activation of p38 MAPK, resulting in internalization of amyloid-beta peptide and leading to mitochondrial dysfunction in cultured cortical neurons. Provides Cu(2+) ions for GPC1 which are required for release of nitric oxide (NO) and subsequent degradation of the heparan sulfate chains on GPC1. Functions as a cell surface receptor and performs physiological functions on the surface of neurons relevant to neurite growth, neuronal adhesion and axonogenesis.
Class: mRNA target
Synonyms: Vascular beta-amyloid (mRNA); Protease nexin-II (mRNA); PreA4 (mRNA); PN-II (mRNA); Cerebral vascular amyloidpeptide (mRNA); Cerebral vascular amyloid peptide (mRNA); CVAP (mRNA); Beta-amyloid peptide (mRNA); Amyloid-beta precursor protein (mRNA); Amyloid-beta A4 protein (mRNA); Amyloid precursor protein (mRNA); Amyloid beta precursor protein (mRNA); Alzheimer's disease amyloid protein (mRNA); Alzheimer disease amyloid protein (mRNA); APPI (mRNA); AD1 (mRNA); ABPP (mRNA); A4 (mRNA)
Gene: APP
Target: APP messenger RNA (APP mRNA)
